Compound: PD134450
Species: Homo sapiens
Database: Probes & Drugs

Targets (4):
- CYP2C19 (cytochrome P450 family 2 subfamily C member 19): biochemical pActivity 6.05
- FGFR3 (fibroblast growth factor receptor 3): biochemical pActivity 8.05
- CYP3A4 (cytochrome P450 family 3 subfamily A member 4): biochemical pActivity 5.96
- CYP2C9 (cytochrome P450 family 2 subfamily C member 9): biochemical pActivity 5.77
